GO term: cellular response to triglyceride
Species: Homo sapiens
Database: Gene Ontology annotations
Description: Any process that results in a change in state or activity of a cell (in terms of movement, secretion, enzyme production, gene expression, etc.) as a result of a triglyceride stimulus.
Identifier: GO:0071401
Synonyms: cellular response to triacylglyceride; cellular response to triacylglycerol
Parent terms: is a response to triglyceride; is a cellular response to lipid; is a cellular response to oxygen-containing compound
Aspect: biological process
Evidence codes: IEA electronic annotation; IMP mutant phenotype

Genes annotated directly (2):
- GPLD1 (glycosylphosphatidylinositol specific phospholipase D1): involved in, IMP PMID:17761367
- XPO1 (exportin 1): involved in, IEA
